Organism: Homo sapiens
Source: Enrichr library TRRUST Transcription Factors 2019
Set type: curated targets of a transcription factor
Resource: https://www.grnpedia.org/trrust/

Genes (32):
- KAT5 (lysine acetyltransferase 5)
- ST3GAL5 (ST3 beta-galactoside alpha-2,3-sialyltransferase 5)
- PLAT (plasminogen activator, tissue type)
- CCND1 (cyclin D1)
- FN1 (fibronectin 1)
- NOS3 (nitric oxide synthase 3)
- ITGB8 (integrin subunit beta 8)
- FAS (Fas cell surface death receptor)
- PCK1 (phosphoenolpyruvate carboxykinase 1)
- CDKN1A (cyclin dependent kinase inhibitor 1A)
- TGFB2 (transforming growth factor beta 2)
- PLAU (plasminogen activator, urokinase)
- CYP11B1 (cytochrome P450 family 11 subfamily B member 1)
- MMP2 (matrix metallopeptidase 2)
- IMPDH2 (inosine monophosphate dehydrogenase 2)
- POLB (DNA polymerase beta)
- RETN (resistin)
- DUSP1 (dual specificity phosphatase 1)
- PCK2 (phosphoenolpyruvate carboxykinase 2, mitochondrial)
- JUN (Jun proto-oncogene, AP-1 transcription factor subunit)
- CYP11B2 (cytochrome P450 family 11 subfamily B member 2)
- ATF3 (activating transcription factor 3)
- APOC3 (apolipoprotein C3)
- IFNG (interferon gamma)
- TNF (tumor necrosis factor)
- FASLG (Fas ligand)
- IFNB1 (interferon beta 1)
- PTGS2 (prostaglandin-endoperoxide synthase 2)
- DUSP10 (dual specificity phosphatase 10)
- RELA (RELA proto-oncogene, NF-kB subunit)
- INS (insulin)
- MAP3K1 (mitogen-activated protein kinase kinase kinase 1)

Gene set: ATF2 human
